Organism: Saccharomyces cerevisiae S288C
Source: Gene Ontology annotations
Aspect: biological process
Evidence codes: IBA biological aspect of ancestor; IEA electronic annotation; IMP mutant phenotype

Genes annotated directly (19):
- CIC1 (Cic1p): involved in, IMP PMID:14623999
- DBP10 (ATP-dependent RNA helicase DBP10): involved in, IMP PMID:10871363
- DBP6 (putative ATP-dependent RNA helicase DBP6): involved in, IMP PMID:9528757
- ERB1 (ribosome biogenesis protein ERB1): involved in, IEA
- MAK11 (Mak11p): involved in, IMP PMID:17308036
- MAK16 (ribosome biosynthesis protein MAK16): involved in, IMP PMID:16710831
- MAK5 (ATP-dependent RNA helicase): involved in, IMP PMID:13680366
- NOP7 (mRNA-binding ribosome synthesis protein NOP7): involved in, IEA
- NSA2 (rRNA-processing protein NSA2): involved in, IMP PMID:16861225; IBA
- PRP43 (DEAH-box ATP-dependent RNA helicase PRP43): involved in, IMP PMID:16382143
- RAI1 (decapping nuclease): involved in, IMP PMID:10805743
- RMP1 (Rmp1p): involved in, IMP PMID:15637077; IBA
- RPF1 (rRNA-binding ribosome biosynthesis protein RPF1): involved in, IMP PMID:11864606; IBA
- RPF2 (rRNA-binding ribosome biosynthesis protein RPF2): involved in, IMP PMID:11864606
- RRP15 (rRNA-processing protein RRP15): involved in, IMP PMID:15769876; IBA
- SPB1 (27S pre-rRNA (guanosine2922-2'-O)-methyltransferase): involved in, IMP PMID:10556316; IMP PMID:10648622; IBA
- TIF6 (translation initiation factor 6): involved in, IMP PMID:11238882
- URB1 (Urb1p): involved in, IMP PMID:15208443; IBA
- YTM1 (Ytm1p): involved in, IEA

Further genes annotated to more specific terms (77):
BRX1, BUD21, BUD23, CSL4, DBP3, DBP7, DBP8, DIP2, DIS3, EMG1, ENP1, ESF2, FCF1, FCF2, GRC3, GSP1, KRI1, KRR1, LAS1, LCP5, LOC1, LRP1, MPP10, MPP6, MRD1,
MTR3, MTR4, NOC4, NOP14, NOP19, NOP58, NOP9, PNO1, POP1, PWP2, RAT1, RCL1, REX2, REX3, RLP7, RNH70, ROK1, RPL17A, RPL17B, RPL37A, RPL37B, RPS0A, RPS0B, RPS18A, RPS18B,
RPS21A, RPS21B, RRP4, RRP40, RRP42, RRP43, RRP45, RRP46, RRP5, RRP6, RRP9, RRS1, SAS10, SKI6, SNR10, SNR17A, SNR17B, TOM1, UTP10, UTP11, UTP13, UTP14, UTP18, UTP20, UTP23,
UTP6, UTP7

GO term: maturation of 5.8S rRNA from tricistronic rRNA transcript (SSU-rRNA, 5.8S rRNA, LSU-rRNA)
Any process involved in the maturation of an rRNA molecule originally produced as part of a tricistronic rRNA transcript that contained the Small SubUnit (SSU) rRNA, the 5.8S rRNA, and the Large SubUnit (LSU) rRNA, in that order, from 5' to 3' along the primary transcript.
Identifier: GO:0000466
Parent terms: is a maturation of 5.8S rRNA
Child terms with annotated genes: endonucleolytic cleavage in ITS1 to separate SSU-rRNA from 5.8S rRNA and LSU-rRNA from tricistronic rRNA transcript (SSU-rRNA, 5.8S rRNA, LSU-rRNA) (48); cleavage in ITS2 between 5.8S rRNA and LSU-rRNA of tricistronic rRNA transcript (SSU-rRNA, 5.8S rRNA, LSU-rRNA) (9); endonucleolytic cleavage in ITS1 upstream of 5.8S rRNA from tricistronic rRNA transcript (SSU-rRNA, 5.8S rRNA, LSU-rRNA) (4); exonucleolytic trimming to generate mature 5'-end of 5.8S rRNA from tricistronic rRNA transcript (SSU-rRNA, 5.8S rRNA, LSU-rRNA) (2); exonucleolytic trimming to generate mature 3'-end of 5.8S rRNA from tricistronic rRNA transcript (SSU-rRNA, 5.8S rRNA, LSU-rRNA) (18)
